microRNA set: glial cell development (GO:0021782)
Species: Mus musculus
Database: miEAA, GO Annotations indirect mature

microRNAs (22):
mmu-miR-122-5p, mmu-miR-132-3p, mmu-miR-149-5p, mmu-miR-150-5p, mmu-miR-204-5p, mmu-miR-24-3p, mmu-miR-26a-5p, mmu-miR-27a-3p, mmu-miR-27b-3p, mmu-miR-29b-1-5p, mmu-miR-301b-3p, mmu-miR-30e-5p, mmu-miR-31-5p, mmu-miR-335-3p, mmu-miR-340-5p, mmu-miR-344d-3p, mmu-miR-344e-3p, mmu-miR-34b-5p, mmu-miR-362-5p, mmu-miR-410-3p, mmu-miR-653-5p, mmu-miR-673-5p
